temporal arteritis
Saccharomyces cerevisiae S288C, Alliance of Genome Resources disease annotations

A central nervous system vasculitis that is characterized by inflammation of the lining of arteries, often arteries in the head.

Identifier: DOID:13375
Synonyms: cranial arteritis; giant cell aortic arteritis; giant cell aortitis; Giant Cell Aortitis, Horton's; Giant Cell Arteritis; Horton's Disease
Parent terms: is a autoimmune disease of central nervous system; is a autoimmune disease of cardiovascular system; is a central nervous system vasculitis; is a primary immunodeficiency disease; is a Arteritis; is a vascular skin disease
Evidence codes: IEA electronic annotation

Associated genes (2):
- PTP1 (tyrosine protein phosphatase PTP1): implicated via orthology, IEA based on PTPN22 (Hsa)
- CTS2 (putative chitinase): marker via orthology, IEA based on CHI3L1 (Hsa)
